# sterol response element binding

Organism: Sus scrofa
Source: Gene Ontology annotations
Aspect: molecular function
Evidence codes: IEA electronic annotation

Binding to a sterol response element (SRE), a nonpalindromic sequence found in the promoters of genes involved in lipid metabolism.

Genes annotated directly (2):
- SREBF1 (sterol regulatory element binding transcription factor 1): enables, IEA
- NR1H3 (nuclear receptor subfamily 1 group H member 3): enables, IEA

Identifier: GO:0032810
Synonyms: SRE binding
Parent terms: is a RNA polymerase II cis-regulatory region sequence-specific DNA binding
